Organism: Homo sapiens
Source: CellMarker 2.0
Tissue: Rectum
Condition: normal

Marker genes (3):
- DERL3 (derlin 3): experiment (PMID 33359089)
- MZB1 (marginal zone B and B1 cell specific protein): experiment (PMID 33359089)
- XPB1: experiment (PMID 33359089)

Cell type: Plasma cell, Rectum
Cell Ontology: CL:0000786
Papers: Single-Cell Transcriptional Survey of Ileal-Anal Pouch Immune Cells From Ulcerative Colitis Patients. Gastroenterology 2020 (PMID 33359089)
